microRNA set: Tgfa
Species: Mus musculus
Database: miEAA, miRTarBase mature

microRNAs (2):
mmu-miR-297a-5p, mmu-miR-17-5p
